Organism: Bos taurus
Source: Gene Ontology annotations
Aspect: biological process
Evidence codes: IEA electronic annotation

Genes annotated directly (1):
- SSBP3 (single stranded DNA binding protein 3): involved in, IEA

GO term: midbrain-hindbrain boundary initiation
The regionalization process that gives rise to the midbrain-hindbrain boundary. The midbrain-hindbrain domain of the embryonic brain is comprised of the mesencephalic vesicle and the first rhombencephalic vesicle at early somitogenesis stages. An organizing center at the boundary patterns the midbrain and hindbrain primordia of the neural plate.
Identifier: GO:0021547
Synonyms: MHB biosynthesis; MHB formation; midbrain-hindbrain boundary biosynthesis; midbrain-hindbrain boundary formation
Parent terms: is a regionalization; is a formation of anatomical boundary; part of neural plate anterior/posterior regionalization; part of midbrain-hindbrain boundary development
